Organism: Homo sapiens
Source: Harmonizome dataset GeneRIF Biological Term Annotations
Set type: biological term
Association: gene-biological term associations from literature-supported statements describing functions of genes
Measurement: association by literature curation

Genes (149):
TLR9, IL2RA, SFTPD, TNF, FOXP3, KIT, TLR4, SELP, PLCB4, HRAS, IKZF1, HGF, THPO, SELL, IL4, RELA, CCL3L1, CHI3L1, NOS2, CD47, ITGA2, VEGFA, PSMD3, ESR1, HLA-DRB1,
CEBPA, IL6, DAZL, F3, DAPK1, JAK2, CD209, PRKDC, TK1, STAT6, KITLG, PCSK9, MMP9, ETS1, GPT, TNFRSF10B, GSTT1, ELANE, APOE, MAPK8, ABL1, F13A1, ITGB1, MUTYH, AKT1,
AZF1, CD40LG, HOXA4, TPSAB1, TNFSF8, DEL22Q11.2, CD34, CYP19A1, FLT3, ACE, HLA-A, LDHB, CCL24, DKK3, F13B, IDH2, NPM1, GRN, SLC6A4, ADIPOQ, NPPB, TP53, USP26, KLK3, TERT,
PDGFRA, PTPN11, TNFSF10, ADRB2, CSF3, MMP3, CKM, NCR1, GSDMA, C1QTNF7, APC, C3, TFR2, MGAT4A, TLR7, CYP3A4, HNF1A, CRP, ITGA2B, AMH, CCL11, MMP2, PF4, TYMP, STAM2,
GP6, NCR2, ITGB3, SERPINE1, HLA-B, MKI67, CSF1R, CD247, CFH, INS, KDR, NCR3, IL10, CCL2, CDKN2A, SCARB1, FTO, ERBB2, IL5RA, LCN2, ADAMTS13, SHBG, F7, FLT1, ADAM8,
MED24, LIMS1, UGT1A1, CCND3, CLC, WT1, CCL26, ACKR1, NFKB1, FSHR, F2RL3, CALR, SELE, CD4, F8, VWF, IL17A, MCAM, CXCL8, IFNG, CACNA1C, IL13, KMT2A, CTNNB1

Gene list: count
